# homologous chromosome segregation

Organism: Candida parapsilosis CDC317
Source: Gene Ontology annotations
Aspect: biological process
Evidence codes: IEA electronic annotation

The cell cycle process in which replicated homologous chromosomes are organized and then physically separated and apportioned to two sets during the first division of the meiotic cell cycle. Each replicated chromosome, composed of two sister chromatids, aligns at the cell equator, paired with its homologous partner; this pairing off, referred to as synapsis, permits genetic recombination. One homolog (both sister chromatids) of each morphologic type goes into each of the resulting chromosome sets.

Genes annotated directly: acts upstream of or within, IEA (4):
BUB1, CDC5, HRR25, HTA2

Further genes annotated to more specific terms (5):
- IPL1 (aurora kinase)
- TPD3 (protein phosphatase 2A structural subunit)
- MPS1 (serine/threonine/tyrosine protein kinase)
- SPO11 (Spo11p)
- PPH21 (phosphoprotein phosphatase 2A catalytic subunit)

Identifier: GO:0045143
Synonyms: meiosis I, chromosome segregation
Parent terms: is a meiotic chromosome segregation; part of meiosis I
Child terms with annotated genes: meiotic metaphase I homologous chromosome alignment (3); meiotic centromeric cohesion protection in anaphase I (5)
